Organism: Canis lupus familiaris
Source: Gene Ontology annotations
Aspect: cellular component
Further genes annotated only to more specific terms: 1262
Evidence codes: IBA biological aspect of ancestor; IEA electronic annotation; ISS sequence or structural similarity

Genes annotated directly (6):
- CLU (clusterin): colocalizes with, IEA
- AMBRA1 (autophagy and beclin 1 regulator 1): is active in, IEA | located in, IEA
- ARHGEF2 (Rho/Rac guanine nucleotide exchange factor 2): is active in, IBA | located in, IEA; ISS
- DYRK1A (dual specificity tyrosine phosphorylation regulated kinase 1A): colocalizes with, IEA
- ACTB (actin beta): located in, ISS; IEA
- FGR (FGR proto-oncogene, Src family tyrosine kinase): colocalizes with, IEA

Genes annotated directly: located in, IEA (554):
ADD3, MYO3A, KALRN, PSTPIP1, A0A8I3PVI5, TMOD3, TEC, SGCZ, DYNLL1, NOD2, ABI1, ACTR6, ARPC4, GAPDH, LOC481849, TPM1, DYNLT3, PINK1, TUBAL3, LOC486445, FNBP1L, A0A8I3PGF2, KLHL3, SHROOM1, SHTN1,
GPHN, BCAS3, DES, TACC1, A0A8I3P0E9, ABL2, ANK1, ARPC1A, CATIP, SNTA1, ACTL9, PARVA, FGD3, A0A8I3PKD3, TRIB2, A0A8I3P4M1, ACTA1, KIF5C, LASP1, CCDC181, CFAP73, A0A8I3SCQ1, A0A8I3QPR4, ARPC3, RFLNB,
DBN1, A0A8I3P2H8, MSRB1, SEPTIN14, A0A8I3NDN5, RFLNA, ACTR10, ITPKB, CAPZB, LOC119879078, MACF1, PARVG, MAK, STK36, DYNLL2, MAP2, SGCB, PSRC1, SPEF1, ACTA2, GPER1, LOC102152706, PPP1R9B, KIF1B, DYNLRB2,
PAFAH1B1, RND1, SPTBN1, SEPTIN4, GRID2IP, FMN2, A0A8I3P3Q2, MARCKS, SPTBN5, RAI14, SSH2, ADD1, EPB41L2, NOS3, LOC489893, KIF13A, A0A8I3NQC7, KIF25, PACSIN2, TPM3, SPTBN2, FAM161B, MEFV, A0A8I3PHP3, SEPTIN3,
PPP1R9A, FAM161A, CLIP1, CLASP2, FES, MED28, KLC1, AIF1L, HOOK1, TUBA8, KIF26A, FGD4, MAP6, TRIM67, KIF26B, TPM2, TRAF4, FRMD5, LIMK1, SSH3, GRIN2B, RAPSN, MICAL1, CCDC110, RAPH1,
KRIT1, PRKCE, ABRA, TRADD, TUBB, CASS4, MYCBP2, TUBA1C, WIPI1, CALCOCO2, SCIN, TLN2, SPTA1, KIF18A, KIF6, FMNL2, MAP7D1, MAPT, CCSAP, ABI2, GFAP, TUBA5, LOC477570, ENAH, ACTRT2,
PTPN3, LOC610636, ACTR3B, AIF1, PDXP, PSTPIP2, A0A8I3NAH7, TUBB6, MYOT, TUBA1B, MAP7D2, PFN2, A0A8I3RQM8, RASSF3, LOC106560188, CKAP2L, HOOK3, GAS2L3, KIAA1217, LOC608051, TWF1, KLC3, CFAP100, EML6, A0A8I3QB47,
A0A8I3NKC2, CKAP2, A0A8I3RYX2, SEPTIN6, CDC42BPB, TEK, FSCN2, TRIM36, EPB41L1, FLNB, DBNL, SNTG1, DNAH5, EPB41L4A, UTRN, TLN1, ACTR1A, SEPTIN5, A0A8I3N5H2, KATNBL1, VASP, LOC612266, TUBB4B, SHROOM4, KIF12,
TBCE, NAV2, LOC484191, KIF27, APPBP2, RIPOR2, ARHGAP21, GTSE1, LOC100688969, A0A8I3P8C1, SYNE2, CTNNB1, HOOK2, IVNS1ABP, MYO19, PLEKHN1, FNBP1, NPHP4, A0A8I3N362, SGCA, A0A8I3PBG7, SEPTIN10, VIL1, A0A8I3P3I5, A0A8I3SBS7,
PALLD, DCTN5, SYNJ2, CABYR, KLC4, SEPTIN9, LOC119877479, BAIAP2, NEFH, DSP, TMSB10, TRIM46, PTPN4, PPL, A0A8I3PE82, DIAPH3, DNM3, INVS, MICAL3, PLEK2, APC2, LDB3, DST, SPECC1L, SGCD,
A0A8I3N5B8, ACTR3, SEPTIN8, A0A8I3NBV4, UBXN11, A0A8I3MN01, KIF21B, DCTN6, APBB1IP, CTNNA1, SYNPO2L, CAMSAP2, FRMD4A, PKN2, WDR1, TRIOBP, CCDC38, FMNL3, SEPTIN12, S100A9, LOC119875993, HIP1R, A0A8I3PTR8, CCDC42, DAAM1,
DNMBP, TBCEL, KLHL1, GAS2, MYO18A, SNTB2, LOC102154094, TWF2, A0A8I3P4Q7, WASL, A0A8I3S4J1, MYH9, ACTC1, ARPC1B, BAIAP2L1, CTNNA3, FLNC, MAP6D1, CORO1A, DYNC1LI2, MAP7, CDC42SE2, FUZ, KIF21A, ACTG1,
IFT43, KIF4A, SNTB1, TRIP6, SRCIN1, KATNAL1, FMNL1, KLHL2, MICALL2, PLEKHH1, RIN1, MYO10, FGD1, PLEC, WASF2, LOC106558389, ACTL11, MYL2, TACC3, SHROOM3, TBC1D21, GAN, A0A8I3PZE8, MAP4, CDC42EP4,
AVIL, TBCB, A0A8I3NTK6, DGKQ, KIF5B, MYO7B, ERMN, MYO1E, TUBB1, FGD5, FSCN3, KIF7, PLEKHH2, DNAJC7, KIF19, ARHGAP24, CORO1C, LOC477441, ACTE1, KITLG, DIAPH2, SPAST, PTPN21, ACTG2, UXT,
ACTR1B, PARD3, CDC42BPA, KIF16B, TUBA4A, LRPPRC, A0A8I3PS87, ACTRT3, TUBB3, CFAP144, A0A8I3S5N9, FMN1, A0A8I3NPV8, EVL, ESPN, DYNLT1, SYN1, SYMPK, RASSF5, CILK1, LRRK2, PTPN13, NAV1, CTNNA2, TSGA10IP,
FRMD4B, TPPP3, A0A8I3P6L0, BFSP1, KATNAL2, TENM1, FHDC1, KLHL4, ARPC5, TNS1, PFN1, SORBS3, DYRK3, CAMSAP1, INPP5D, ABL1, MID2, MYO7A, WAS, LOC102151775, LOC119877744, KIF3C, OSBPL10, A0A8I3P8S6, ARL6IP5,
ACTR2, MYO3B, PFN3, AMPH, WDR90, DIAPH1, A0A8I3Q4R6, STMN1, ZYX, KIF13B, ARHGAP39, A0A8I3PGZ8, EPB41L3, KIF3B, CENPE, CLIP2, KIF22, CTNNAL1, A0A8I3S0H7, DYNC1H1, MARK1, DAG1, UACA, KANK1, FSCN1,
DRC4, DMTN, KIFC2, KRT36, PDLIM1, LOC106558132, ATAT1, FER, DYNC1LI1, SEPTIN7, PDLIM4, DGKG, SPTB, A0A8I3RPA5, TOGARAM1, MID1, A0A8I3N6A4, EML2, SPIRE2, SPTAN1, GSN, EPB41L4B, ACTBL2, SYNE1, SGCE,
EZR, S100A8, FGD2, TRIM9, PDLIM2, MPRIP, KIF17, EVPL, SH3KBP1, A0A8I3PW96, DMD, LOC106558049, RHOA, COTL1, KIF3A, KIF5A, A0A8I3QBL2, PLEKHH3, TUBB4A, A0A8I3PTW6, NOS1, PKP4, TRIP10, CEP295, EML5,
KIF1C, TTC17, MAP7D3, VIM, SEPTIN11, SLC30A9, MAPRE3, CFAP276, FRMD3, KIF18B, KCNAB2, ARHGEF40, KLHL5, LOC100683724, TACC2, SGCG, NR1I3, KY, RDX, A0A8I3P6S3, KATNB1, ROCK2, NOSTRIN, KAZN, MAPRE2,
CLASP1, A0A8I3PAF9, PXN, TBCA, KIF1A, A0A8I3PHH1, CAMSAP3, CLNS1A, TRIM54, ARPC5L, WASF1, MVP, WASF3, EPB41, EPB41L5, LOC478702, SPIRE1, BIN3, ARPC2, MARK2, P4HB, NEDD9, DAAM2, ARHGAP26, ANK2,
KIFBP, A0A8I3NSX3, NF2, PARVB, PICK1, FLNA, EML1, A0A8I3MEA4, ACTL7A, TAOK2, NEXN, A0A8I3NXL7, KRT77, SSH1, A0A8I3PK56, FGD6, ITPKA, SVIL, DCLK2, PTPN14, SVBP, USH1C, SNTG2, DYNC1I2, ADCY10,
MSN, KIF2C, CD2AP, NEFL

Genes annotated directly: is active in, IBA | located in, IEA (55):
A0A8I3PBH5, ADD2, ANK3, BFSP2, CCDC146, CDC42BPG, CDC42EP1, CDC42EP2, CDC42EP3, CDC42EP5, CIMAP1A, CIMAP1B, CIMAP1C, CIMAP1D, DMPK, DYRK2, DYRK4, FHOD1, FHOD3, ITGB1BP1, KANK3, KANK4, KLHL41, KRT10, KRT12,
KRT14, KRT18, KRT20, KRT23, KRT24, KRT25, KRT26, KRT27, KRT28, KRT31, KRT32, KRT33B, KRT34, KRT35, KRT37, KRT38, KRT39, KRT40, KRT41, KRT9, LMOD1, LMOD2, LMOD3, PREPL, ROCK1,
SAXO1, SAXO2, TMOD1, TMOD4, VCL

Genes annotated directly: is active in, IBA (8):
LRRC10, RAC1, RAC2, RAC3, RHOBTB1, RHOG, RHOG2, SPRY2

GO term: cytoskeleton
A cellular structure that forms the internal framework of eukaryotic and prokaryotic cells. The cytoskeleton includes intermediate filaments, microfilaments, microtubules, the microtrabecular lattice, and other structures characterized by a polymeric filamentous nature and long-range order within the cell. The various elements of the cytoskeleton not only serve in the maintenance of cellular shape but also have roles in other cellular functions, including cellular movement, cell division, endocytosis, and movement of organelles.
Identifier: GO:0005856
Parent terms: is a intracellular membraneless organelle
Child terms with annotated genes: axoneme (176); septin ring (6); spectrin-associated cytoskeleton (5); actin cytoskeleton (500); microtubule cytoskeleton (1005); cortical cytoskeleton (76); septin cytoskeleton (15); perinuclear theca (10); ciliary rootlet (6); intermediate filament cytoskeleton (113); microtubule bundle (4); polymeric cytoskeletal fiber (462); presynaptic cytoskeleton (12); postsynaptic cytoskeleton (7); spindle matrix (2)
